GO Biological Process Annotations 2023
Organism: Homo sapiens
Source: Harmonizome
curated annotations of genes with biological processes

## positive regulation of intracellular mRNA localization
Genes: DHX36, ZFP36, ZFP36L1

## regulation of inositol trisphosphate biosynthetic process
Any process that modulates the frequency, rate or extent of the chemical reactions and pathways resulting in the formation of inositol trisphosphate. (Gene Ontology, GO_0032960)
Genes: DHX8, GPER1, LHCGR, P2RY6, PTK2B

## regulation of gamma-delta T cell differentiation
Any process that modulates the frequency, rate or extent of gamma-delta T cell differentiation. (Gene Ontology, GO_0045586)
Genes: LEF1, NCKAP1L, SOX4, TCF7

## negative regulation of chaperone-mediated autophagy
Genes: CTSA, SNCA, SNRNP70

## positive regulation of neurofibrillary tangle assembly
Any process that activates or increases the frequency, rate or extent of neurofibrillary tangle assembly. (Gene Ontology, GO_1902998)
Genes: CLU

## global genome nucleotide-excision repair
The nucleotide-excision repair process in which DNA lesions are removed from nontranscribed strands and from transcriptionally silent regions over the entire genome. (Gene Ontology, GO_0070911)
Genes: RNF111, USP45

## mitochondrion-derived vesicle mediated transport
Genes: PRKN, PINK1, VPS35

## positive regulation of mitotic spindle elongation
Genes: NUMA1

## positive regulation of DNA helicase activity
Genes: GTF2H2, POT1, SSBP1

## positive regulation of DNA strand elongation
Any process that increases the rate, frequency or extent of DNA strand elongation. DNA strand elongation is the DNA metabolic process in which a DNA strand is synthesized by adding nucleotides to the 3' end of an existing DNA stand. (Gene Ontology, GO_0060383)
Genes: POT1

## glutamate catabolic process via 2-oxoglutarate
Genes: ADHFE1

## negative regulation of endoribonuclease activity
Any process that decreases the rate, frequency or extent of the catalysis of the hydrolysis of ester linkages within ribonucleic acid by creating internal breaks. (Gene Ontology, GO_0060702)
Genes: ABCE1, TMBIM6

## positive regulation of mitochondrial transcription
Genes: CHCHD10

## regulation of mast cell chemotaxis
Any process that modulates the rate, frequency or extent of mast cell chemotaxis. Mast cell chemotaxis is the movement of a mast cell in response to an external stimulus. (Gene Ontology, GO_0060753)
Genes: VEGFD, PGF, RIN3, VEGFA, VEGFB, VEGFC

## regulation of phosphatidic acid biosynthetic process
Genes: NR1H4

## negative regulation of MDA-5 signaling pathway
Any process that stops, prevents, or reduces the frequency, rate or extent of the series of molecular signals generated as a consequence of the cytoplasmic pattern recognition receptor (PRR) MDA-5 (also known as IFIH1) binding to viral RNA. (Gene Ontology, GO_0039534)
Genes: C1QBP, DHX58, RIOK3, TKFC

## negative regulation of glucokinase activity
Any process that stops, prevents, or reduces the frequency, rate or extent of glucokinase activity, the catalysis of the transfer of a phosphate group, usually from ATP, to a glucose molecule. (Gene Ontology, GO_0033132)
Genes: FOXA2, GCKR, MIDN, PRKN

## negative regulation of ceramide biosynthetic process
Any process that stops, prevents or reduces the frequency, rate or extent of a ceramide biosynthetic process. (Gene Ontology, GO_1900060)
Genes: ORMDL1, ORMDL2, ORMDL3, PRKAA1, SPHK1

## negative regulation of nuclease activity
Any process that stops or reduces the rate of nuclease activity, the hydrolysis of ester linkages within nucleic acids. (Gene Ontology, GO_0032074)
Genes: DFFA, NEIL1, TERF1, TERF2

## negative regulation of deoxyribonuclease activity
Any process that stops or reduces the rate of deoxyribonuclease activity, the hydrolysis of ester linkages within deoxyribonucleic acid. (Gene Ontology, GO_0032076)
Genes: DFFA, GZMA

## amylin receptor signaling pathway
Genes: ADM, CALCR, IAPP, RAMP1, RAMP2, RAMP3

## methyl-branched fatty acid metabolic process
The chemical reactions and pathways involving methyl-branched fatty acids, aliphatic monocarboxylic acids with methyl branches on the main chain. (Gene Ontology, GO_0097089)
Genes: ABCD3, HACL1, PHYH, SLC27A2

## retrograde trans-synaptic signaling by endocannabinoid
Genes: DAGLA

## positive regulation of membrane permeability
Genes: DEFA5, HEBP2, JAM3, LAPTM5

## negative regulation of membrane tubulation
Any process that stops, prevents or reduces the frequency, rate or extent of membrane tubulation. (Gene Ontology, GO_1903526)
Genes: DNM2, WASL

## negative regulation of membrane depolarization
Genes: BCL2, FZD9, IFI6, SRC

## positive regulation of apoptotic DNA fragmentation
Any process that activates or increases the frequency, rate or extent of apoptotic DNA fragmentation. (Gene Ontology, GO_1902512)
Genes: BAX, IL6, ST20

## negative regulation of histone ubiquitination
Any process that stops, prevents, or reduces the frequency, rate or extent of the addition of a ubiquitin group to a histone protein. (Gene Ontology, GO_0033183)
Genes: OTUB1, OTUB2, TRIP12, UBR5

## negative regulation of macrophage chemotaxis
Any process that decreases the rate, frequency or extent of macrophage chemotaxis. Macrophage chemotaxis is the movement of a macrophage in response to an external stimulus. (Gene Ontology, GO_0010760)
Genes: AMH, C5, DDT, SLAMF8, UXT

## L-ornithine transmembrane transport
The directed movement of L-ornithine across a membrane. (Gene Ontology, GO_1903352)
Genes: SLC25A15, SLC25A2, SLC25A29, SLC7A1, SLC7A2, SLC7A3

